Organism: Caenorhabditis elegans
Source: WormEnrichr library GO Biological Process 2018
Set type: genes annotated to a Gene Ontology biological process

Genes (9):
- snf-6 (Sodium-dependent acetylcholine transporter)
- dyb-1 (Dystrobrevin-1)
- dys-1 (Dystrophin;Dystrophin-1)
- inpp-1 (Inositol polyphosphate-related phosphatase domain-containing protein)
- oct-1 (Organic cation transporter 1)
- cho-1 (High-affinity choline transporter 1)
- unc-17 (Vesicular acetylcholine transporter unc-17)
- stn-1 (Syntrophin-1)
- unc-26 (Synaptojanin)

Set: organic cation transport (GO:0015695)
